# meconium aspiration syndrome

Organism: Homo sapiens
Source: Alliance of Genome Resources disease annotations
Evidence codes: IEA electronic annotation; IEP expression pattern

A lung disease that is characterized by a newborn breathing in a mixture of meconium and amniotic fluid into the lungs around the time of delivery.

Associated genes (6):
- AGT (angiotensinogen): marker via orthology, IEA based on Agt (Rno)
- AGTR2 (angiotensin II receptor type 2): implicated via orthology, IEA based on Agtr2 (Rno)
- ATF2 (activating transcription factor 2): implicated via orthology, IEA based on Atf2 (Mmu)
- NOS2 (nitric oxide synthase 2): marker via orthology, IEA based on Nos2 (Rno)
- PTGS2 (prostaglandin-endoperoxide synthase 2): marker via orthology, IEA based on Ptgs2 (Rno)
- SCGB1A1 (secretoglobin family 1A member 1): marker, IEP PMID:21567110

Identifier: DOID:11049
Synonyms: meconium aspiration; meconium inhalation; neonatal aspiration of meconium
Parent terms: is a syndrome; is a Lung Injury; is a Fetal Diseases; is a Infant, Newborn, Diseases; is a Respiration Disorders
